Organism: Homo sapiens
Source: Gene Ontology annotations
Aspect: biological process
Evidence codes: IBA biological aspect of ancestor

Genes annotated directly (1):
- BTBD7 (BTB domain containing 7): involved in, IBA

Further genes annotated to more specific terms (2):
- HGF (hepatocyte growth factor)
- PDGFA (platelet derived growth factor subunit A)

GO term: regulation of branching involved in salivary gland morphogenesis
Any process that modulates the rate, frequency, or extent of branching morphogenesis in the salivary gland epithelium.
Identifier: GO:0060693
Parent terms: is a regulation of morphogenesis of a branching structure; is a regulation of morphogenesis of an epithelium; is a regulation of animal organ morphogenesis
Regulates: regulates branching involved in salivary gland morphogenesis
Child terms with annotated genes: regulation of branching involved in salivary gland morphogenesis by mesenchymal-epithelial signaling (1); regulation of branching involved in salivary gland morphogenesis by epithelial-mesenchymal signaling (1)
